high-density lipoprotein particle
Canis lupus familiaris, Gene Ontology annotations

A lipoprotein particle with a high density (typically 1.063-1.21 g/ml) and a diameter of 5-10 nm that contains APOAs and may contain APOCs and APOE; found in blood and carries lipids from body tissues to the liver as part of the reverse cholesterol transport process.

Identifier: GO:0034364
Synonyms: HDL complex; HDL particle; high-density lipoprotein class complex
Parent terms: is a plasma lipoprotein particle
Child terms with annotated genes: discoidal high-density lipoprotein particle (1); spherical high-density lipoprotein particle (7)
Aspect: cellular component
Evidence codes: IBA biological aspect of ancestor; IEA electronic annotation; ISS sequence or structural similarity

Genes annotated directly (2):
- APOE (apolipoprotein E): part of, ISS; IEA
- PLA2G7 (phospholipase A2 group VII): part of, ISS

Genes annotated directly: part of, IBA; IEA (6):
APOA1 APOA4 APOA5 APOC1 APOC4 APOM

Genes annotated directly: part of, IEA (4):
- APOA2 (apolipoprotein A2)
- APOH (apolipoprotein H)
- LOC751814 (serum amyloid A1)
- PON1 (paraoxonase 1)

Further genes annotated to more specific terms (3):
APOC3, CLU, APOC2
